# Tat protein binding

Organism: Homo sapiens
Source: Harmonizome dataset GO Molecular Function Annotations 2025
Set type: molecular function
Association: gene-molecular function associations from curated gene annotations
Measurement: association by literature curation

Interacting selectively and non-covalently with Tat, a viral transactivating regulatory protein from the human immunodeficiency virus, or the equivalent protein from another virus. (Gene Ontology, GO_0030957)

Genes (10):
CTDP1, DLL1, DNAJA1, GABARAPL1, MDFIC, NPM1, POTEF, SMARCA4, SMARCB1, TRIM32

Link: http://amigo.geneontology.org/amigo/term/GO:0030957
